TG(18:4(6Z,9Z,12Z,15Z)/24:0/20:4(8Z,11Z,14Z,17Z))
Homo sapiens, Harmonizome dataset HMDB Metabolites of Enzymes

Link: http://www.hmdb.ca/metabolites/HMDB55394
Set type: metabolite
Association: protein-metabolite associations by manual literature curation
Measurement: association by literature curation

Genes (34):
- APOA1 (apolipoprotein A1)
- APOA4 (apolipoprotein A4)
- APOA5 (apolipoprotein A5)
- APOB (apolipoprotein B)
- APOC3 (apolipoprotein C3)
- APOE (apolipoprotein E)
- CD36 (CD36 molecule (CD36 blood group))
- CEL (carboxyl ester lipase)
- CES1 (carboxylesterase 1)
- CETP (cholesteryl ester transfer protein)
- CPT1A (carnitine palmitoyltransferase 1A)
- CPT1B (carnitine palmitoyltransferase 1B)
- CPT2 (carnitine palmitoyltransferase 2)
- DGAT1 (diacylglycerol O-acyltransferase 1)
- DGAT2 (diacylglycerol O-acyltransferase 2)
- LIPA (lipase A, lysosomal acid type)
- LIPC (lipase C, hepatic type)
- LIPE (lipase E, hormone sensitive type)
- LIPF (lipase F, gastric type)
- LIPG (lipase G, endothelial type)
- LPL (lipoprotein lipase)
- MGLL (monoglyceride lipase)
- MOGAT1 (monoacylglycerol O-acyltransferase 1)
- MOGAT2 (monoacylglycerol O-acyltransferase 2)
- MOGAT3 (monoacylglycerol O-acyltransferase 3)
- MTTP (microsomal triglyceride transfer protein)
- P4HB (prolyl 4-hydroxylase subunit beta)
- PLB1 (phospholipase B1)
- PNLIP (pancreatic lipase)
- PNLIPRP1 (pancreatic lipase related protein 1)
- PNLIPRP2 (pancreatic lipase related protein 2 (gene/pseudogene))
- PNPLA3 (patatin like domain 3, 1-acylglycerol-3-phosphate O-acyltransferase)
- PNPLA4 (patatin like domain 4, phospholipase and triacylglycerol lipase)
- SLC27A1 (solute carrier family 27 member 1)
